Gene set: TILARGININE
Species: Homo sapiens
Database: Harmonizome dataset DGIdb Drug Targets 2026
Link: https://dgidb.org/results?searchType=drug&searchTerms=TILARGININE
Set type: drug
Association: protein-drug associations by data aggregation and curation
Measurement: association by data aggregation

Genes (7):
ADA, NOS2, NOS3, PTH, IL2, NOS1, BDNF
